failure of ejaculation
Mus musculus, Mouse Genome Informatics, Mammalian Phenotype annotations of single-gene genotypes

inability to propulse semen from the genital ducts and the urethra to the exterior within a defined test period

Identifier: MP:0009856
Synonyms: absence of ejaculation; absent ejaculate; failure to ejaculate
Parent terms: is a abnormal ejaculation

Genes whose perturbation gives this phenotype (6):
- Adamtsl2 (ADAMTS-like 2): Adamtsl2<stb>/Adamtsl2<stb> PMID:3593827
- Ddo (D-aspartate oxidase): Ddo<tm1Snyd>/Ddo<tm1Snyd> PMID:16525061
- Kiss1r (KISS1 receptor): Kiss1r<Gt1Stei>/Kiss1r<Gt1Stei> PMID:17699664
- Cyp19a1 (cytochrome P450, family 19, subfamily a, polypeptide 1): Cyp19a1<tm1Sih>/Cyp19a1<tm1Sih> PMID:12845227
- Esr1 (estrogen receptor 1 (alpha)): Esr1<tm1Ksk>/Esr1<tm1Ksk> PMID:11114183
- Grm7 (glutamate receptor, metabotropic 7): Grm7<tm1Nak>/Grm7<tm1Nak> PMID:32865662
